Relations of Homo sapiens SHD in curated interaction databases, through Pathway Commons

SHD interacts with ABL1 (BioGRID/HPRD) [PMID 9315092]; BECN1 (IntAct/BioGRID) [PMID 25814554]; CAPN10 (IntAct/BioGRID) [PMID 25814554]; EGFR (BioGRID) [PMID 22973453]; ERBB2 (BioGRID) [PMID 22973453]; ERBB3 (BioGRID) [PMID 22973453]; ERBB4 (BioGRID) [PMID 22973453]; KRTCAP2 (IntAct/BioGRID) [PMID 25814554]; MET (IntAct/BioGRID) [PMID 24728074]; MRPS22 (IntAct/BioGRID) [PMID 25814554]; MYH7 (BioGRID) [PMID 33961781]; MYH8 (BioGRID) [PMID 33961781]; NCK2 (IntAct/BioGRID) [PMID 32296183]; OLIG1 (IntAct/BioGRID) [PMID 25814554]; OSBPL6 (IntAct/BioGRID) [PMID 25814554]; PSG11 (BioGRID) [PMID 25814554]; TMOD4 (BioGRID) [PMID 33961781].